# PBX4 (PBX homeobox 4)

Organism: Homo sapiens
Source: ChEA3 tissue library, adipose
Content: genes co-expressed with the factor in samples of this tissue

Co-expressed genes (300):
ULK3, OXER1, CENPT, APBB3, TNFRSF14, CMTM3, PRR14, TMUB2, SAP25, TTC31, STARD3, IFFO1, NPEPL1, FBXL6, ARRDC1, DCST2, TAF1C, PLD2, WDR45, IGFLR1, CHKB, FCGRT, CPLX1, PCED1A, CDC37,
PRSS36, ARHGEF1, SH2B1, ENGASE, KAT2A, TNFAIP2, LSP1, UBA7, NOXA1, ACD, SDR39U1, RGL2, ZMIZ2, SH3GLB2, ADAM11, RAB5C, IL11RA, GNAI2, MBD6, VPS28, FAM193B, MAN2C1, SIRT7, SLC26A11, DCAF15,
SCAMP2, GRK2, GRN, PHF1, ADM5, TMEM109, BGLAP, SNRNP70, CDK9, SIGIRR, CORO7, MED15, GDI1, STK11IP, ATG4B, ARHGAP33, ARHGAP4, STAT6, LCAT, HDAC10, NXF1, EVL, FADS3, CCS, SPSB3,
CRTC2, HPS1, ASCC2, CDK10, FAM229A, SPNS3, UCKL1, BAG6, HAUS7, AKAP17A, DUS1L, KIFC2, SGSH, TRIP10, FO538757.1, FAM156B, WRAP73, SLC15A3, CCNL2, ATF6B, NUCB1, CDH24, MGAT1, ZFAND2B, RHOT2,
FLOT2, TCIRG1, CCDC17, SF1, MTMR9LP, TEPSIN, ZFYVE19, STRADA, PIDD1, INPP5E, ZNF692, TTYH2, WASH3P, LENG8, MYL5, FLOT1, IL17RE, CTSD, CYBC1, SRRT, SORBS3, RASSF1, IKBKG, CRIP1, SH3GL1P3,
SFXN3, NAPA, TBC1D17, KCNAB2, TBCD, SLC25A35, NAGA, LZTR1, SHKBP1, STING1, PLA2G4B, MIF4GD, CLK2, WASHC1, MAN2B1, APH1A, ACTR1B, XRCC3, LGI4, PPP2R3B, CCDC188, CAPNS1, COL18A1, PPIL2, TAGLN2,
QTRT1, GIGYF1, VPS4A, LPAR2, CTDSP1, RP11-864I4.1, PTPN18, FBXO44, GORASP1, GUSB, INTS11, TMEM259, FRS3, GDPD3, TMEM74B, TYMP, CCDC154, ZFTRAF1, NRM, INO80E, PARP10, HDAC7, CDK5RAP3, ABHD14B, DDX11,
PKN1, SNRPA, WASH2P, AAAS, EPOR, DXO, FERMT3, TYK2, GET4, WASH6P, INTS15, ABTB1, RP11-34P13.15, PCBP4, PPM1M, QARS, NCKIPSD, RXRB, GTF2H4, CPNE1, CD151, TCF25, MAPK3, HSF4, TRMT2A,
LRRC75B, TTLL3, POU5F1P3, GSDMD, CSNK1E, RP11-229P13.27, MZF1, CDC25B, CEMP1, DENND4B, TMEM198B, RNPS1, RANBP3, DNAJB2, IRF3, NPDC1, C6orf136, TMEM86B, IL18BP, HIP1R, KCTD13, HMG20B, PRPF6, VPS16, GPS1,
VSIR, CTA-963H5.5, UBAC1, PYGO2, SHFL, GHDC, SPATA20, DGKZ, PPP1R11, EGLN2, RABGGTA, PKN3, COQ8B, ANXA11, ZFYVE27, RFNG, TPD52L2, IDUA, COLQ, PAXX, HLA-DMA, MYO15B, CNPPD1, RPL9P29, DDX39A,
PIGZ, MAPK8IP3, AUP1, SPOUT1, FKBP1A, DDAH2, IGSF8, HDAC6, NSUN5P2, CHMP4B, PLA2G6, TSPAN4, CHMP1A, RAD9A, CHTF18, OTUD5, MAP3K6, ARHGAP27, UNC93B1, LRCH4, MED16, CCHCR1, PILRB, TMEM80, UBXN1,
CSNK2B, RUSF1, S100A10, SSH3, NRBP2, SCARF1, PMF1, TRMT1, MED22, C1orf159, CDPF1, ARAF, C1QTNF4, C16orf86, LIMS2, TRPC2, MFSD12, TNFRSF18, FXYD7, CSNK1D, EXOC3, SLC16A5, SF3B4, ACBD4, DNPEP
